developmental and epileptic encephalopathy 79
Rattus norvegicus, Rat Genome Database disease ontology annotations

A developmental and epileptic encephalopathy characterized by onset in the first months of life of refractory seizures, severely impaired psychomotor development, hypomyelination, cerebral atrophy, and thinning of the corpus callosum that has material basis in heterozygous mutation in the GABRA5 gene on chromosome 15q12.

Identifier: DOID:0112215
Synonyms: DEE79; early infantile epileptic encephalopathy 79; EIEE79; GABRA5-RELATED CONDITION
Parent terms: is a early infantile epileptic encephalopathy; is a autosomal dominant disease; is a developmental and epileptic encephalopathy
Evidence codes: ISO sequence orthology

Genes annotated directly (1):
- Gabra5 (gamma-aminobutyric acid type A receptor subunit alpha 5): ISO from OMIM; ISO from ClinVar PMID:25741868
